# larval sheath cell of ovary

Organism: Drosophila melanogaster
Source: Alliance of Genome Resources curated wild-type expression

Cell found at the anterior end of the developing ovary in the larva. During metamorphosis they subdivide the ovary into 16-20 ovarioles and give rise to the epithelial sheath that surrounds each adult ovariole (Slaidina et al., 2020).

Genes expressed here (2):
- htl (heartless): (third instar larval stage, RNA in situ) PMID:25958090; (third instar larval stage, in situ reporter) PMID:25958090
- stumps (stumps): (pupal stage, immunohistochemistry) PMID:25958090

Identifier: FBbt:00048538
Synonyms: SH
Parent terms: is a female-specific anatomical entity; is a somatic cell; part of larval ovary
Child terms with annotated genes: larval migrating sheath cell of ovary (1)
